BHLHE41 (basic helix-loop-helix family member e41)
Homo sapiens, ChEA3, ARCHS4 co-expression library

Content: the 300 genes whose expression follows the factor's most closely across public RNA-seq samples

Co-expressed genes (300):
SLCO2B1, CSF1R, SRGAP2, DOCK4, FMNL3, OLR1, SPP1, C1QB, SLC2A5, MCF2L, C3, GPR34, PALD1, PLXDC2, PADI2, C1QC, BIN1, TREM2, CYFIP1, EPB41L2, VSIG4, TLN2, FCGR1A, SGK1, ADORA3,
CXCL16, CD83, TMIGD3, P2RY12, C3AR1, ADAM28, CD86, SIRPA, LHFPL2, LILRB4, MERTK, MS4A7, EGR3, ABR, MSR1, CH25H, C1QA, MEF2A, RHBDF2, VASH1, CX3CR1, SSPN, NDRG2, SORT1, OTUD1,
RYR1, RNASET2, SFMBT2, ITPR2, FMNL2, FCGR1BP, CD81, SOCS6, FRMD4A, EGR2, SYNPO, SH3TC1, LPCAT2, PFKFB3, RGS1, CRYAB, KCTD12, RHOQ, APOE, CSF2RA, GLDN, TMEM52B, DENND3, HAVCR2, SH2B3,
PPARD, HLA-DMB, A2M, CCL3, B3GNT5, OGFRL1, PDE4DIP, IL13RA1, MITF, ADAP2, CD14, PDGFB, S100A1, TEF, HBEGF, TRIB1, SLC11A1, ATP1A2, GAA, SHISA4, SCN1B, RASGEF1C, MYO18A, MAFB, DAAM2,
GSN, NR4A3, FMN1, DNAJB2, MLANA, PLEKHB1, CD84, ASAH1, RASSF4, AP1B1, PLEKHM2, PYGM, EPB41L3, FCER1G, NFKBID, SHTN1, NFIC, GLUL, TRPM2, CDK18, LTC4S, PLD4, MKNK1, TTYH2, TMEM38A,
ABL2, CAPN3, MYOZ1, TMOD4, ZBTB47, FAM168A, SIGLEC8, GSTM2, P2RX7, CASQ1, FGF1, ARHGAP24, ALPK3, KLHL38, RAPGEF1, LY86, MYOT, IPCEF1, AMPD1, TXLNB, ANKRD23, CYP27A1, GPX1P1, NFIX, TRIM63,
RPL3L, SIGLEC10, FXYD1, MYH2, MYLK2, SYNDIG1, CAPG, GAS7, GPX1, CD68, NPL, SLN, RHOB, COX6A2, MYBPC2, LRRC39, CACNA1S, PSAP, TP53INP2, CARNS1, TOM1L2, GPNMB, FGD4, PER3, TNNI2,
MTURN, ADSS1, SMCO1, TLR2, KCNJ12, FOLR2, TM6SF1, ASB10, TRIM54, MBP, TPPP, KBTBD12, SLAMF8, JDP2, MYBPC1, SYPL2, TAMALIN, SLC1A3, WDR91, FBP2, TPCN1, DUSP8P5, SMTNL1, PGAM2, HLA-DRB1,
LGI3, HLA-DRB4, SCN4A, SNTA1, NFE2L1, SEPTIN4, PINK1, CD163, TNS3, MOBP, STAC3, SLC15A3, TMEM119, ATP6V0A1, MS4A4A, ACTA1, HHATL, DHRS7C, RAB20, CBX7, APOBEC2, LDLRAD4, SPEG, SPRED1, IRS2,
CREG1, THRA, CABLES1, TIPE3, PPP1R3A, KCNMA1, HIPK2, FNIP2, CCL2, MRAS, MYADML2, CKM, KIF1C, H3-3A, PLAUR, PERM1, CORO6, ATP2A1, MINK1, CTSB, MAPRE3, PLPP7, RBFOX1, TNNC2, FHL1,
CEBPB, HSPB8, LYVE1, DCAF6, CCL4, TNNT3, ZMYND15, TCAP, KIAA0930, ENO3, DAGLB, IFNGR2, CCR1, RAPGEF3, MAP4, PDLIM3, AHCYL1, ZCCHC24, ARHGAP31, TMT1A, IDS, NRAP, KCNJ9, LMOD2, ZBTB4,
JPH1, IRAK2, TBXAS1, DUSP13B, ALDH2, LPAR5, MB, FAM149A, CSF1, PAQR6, DHRS9, HIVEP3, HSPB6, SCN4B, ZNF106, IL17D, CREBL2, CCL3L3, MOG, FHL3, QKI, HNRNPA1, BMP2K, IL18, BCL2L2
